# X-linked properdin deficiency

Organism: Mus musculus
Source: Alliance of Genome Resources disease annotations
Evidence codes: IEA electronic annotation

A complement deficiency characterized by decreased plasma levels of complement factor properdin and increased susceptibility to Neisseria species infections that has material basis in homozygous or hemizygous mutation in PFC on chromosome Xp11.23.

Associated genes (1):
- Cfp (complement factor properdin): implicated via orthology, IEA based on CFP (Hsa)

Identifier: DOID:0111768
Synonyms: CFPD; CFP-RELATED CONDITION; complement factor properdin deficiency; PFD; properdin deficiency, type 1; Properdin Deficiency, Type I
Parent terms: is a X-linked recessive disease; is a complement deficiency
